Transcription factor: MBNL2 (muscleblind like splicing regulator 2)
Species: Homo sapiens
Database: ChEA3 tissue library, cervix
Content: genes co-expressed with the factor in samples of this tissue

Co-expressed genes (300):
LIFR, PRRG1, CPNE8, GFPT1, LTN1, DNAH12, BNIP2, USP25, RP11-160A9.3, NBAS, FEZ2, ANO6, CTD-2262B20.1, USP47, RICTOR, HAUS6, DENND4C, WAPL, HLTF, MAN1A2, RP11-182I10.2, PHF3, JMY, MPP7, TAS2R64P,
ZNF644, RB1CC1, AP4E1, PHLDB2, DIP2B, HECTD1, ZBTB41, RP11-477E3.2, IBTK, RP11-767L7.2, CEP120, RP11-479F13.1, AFF4, MSH3, PGM3, MYPN, OSBPL9, IPMK, AKAP10, KIF20B, FRS2, INVS, OXR1, RHOT1, MOSPD1,
UBR1, KLHL11, SMC3, PTK2, MATR3, CTPS2, KLHL15, PLOD2, SLC4A7, MYOF, TPP2, RAB3GAP2, ATAD1, SENP1, ZNF148, GJA1P1, SOS1, PHIP, TM9SF3, ARHGAP5, RPS20P15, CCNJP2, RP11-673D15.8, TMEM65, ZNF106,
NT5C2, UBR2, MAN2A1, FBXL4, HMGB3P9, RP1-134O19.3, MSH6, CPEB3, DUTP1, TRIM33, RIMBP3, NR1D2, RP11-72B4.2, ATP6V1G1P6, GCFC2, CDK13, TAF2, PAWR, DNAJC13, CHD6, DDX20, KCTD4, NDUFA8P1, SAMD8, POT1,
PPFIBP1, RP11-416A17.1, LEMD3, LARP4, CEP350, MIB1, MKLN1, NEK7, TRMT11, NCOA7, AC083875.2, TRAPPC8, SNX13, AC003989.3, SLK, TOPBP1, NFXL1, RP11-116O11.2, JTBP1, BBX, PDS5A, TSEN15P2, SMARCAD1, SENP6, HSPE1P13,
WDR44, VGLL3, SECISBP2L, RPL35AP23, TAS2R43, UTP25, MTCYBP32, NAA35, ITGB3BP, ZZZ3, RP11-737O24.3, AC003989.4, ATAD2, DCLRE1A, AC073069.2, EIF4G2, MYO1E, VIRMA, DCAF13P3, NDUFB4P2, SPATA7, LMBRD2, GPR52, NUP155, SNRPGP4,
USP9X, ATG2B, BRCA1, PTGES3P2, HNRNPLL, AGFG1, GJA6P, SMCHD1, MTND2P2, NBR1, FNIP1, MTR, FAM217A, ZNF367, FBXO28, TOR1AIP2, HEATR1, SLC35F5, RP11-526K21.2, NUP133, EIF2S3, USP34, RP11-491H9.3, SLC20A1, RP11-345I18.4,
RP11-351O1.4, NTN4, TRAPPC11, ZYG11B, CDK17, CDCA4P4, NUP153, CKAP5, MTCO1P55, RP11-365O16.5, SACK1A, CTC-412M14.5, GPHRB, FANCB, ANKRD17, RPL31P58, RMP64, ELL2, ATL2, PIK3C2A, RP11-556O9.4, ARFGEF2, RPL7P49, XPOT, DIS3,
GAPVD1, COPB1, KDM5A, IQGAP1, ERBIN, MTATP6P19, ECPAS, ZNF33BP1, CTD-2540L5.9, TGFBR1, RP11-211A18.1, RPS6KC1, RYK, SP3, RP3-405J10.5, KLHDC2, ZFAND1, ECT2, PTPN4, RPL39P3, RANBP2, KB-1907C4.2, WDR36, GLRX5, ZNF84,
KTN1, P4HA1, RPS20P31, MTND4P32, CDC42P1, PUM1, BLTP1, USP24, RAD50, VPS54, KNL1, RP11-349G13.1, EXO1, PUS7L, RP11-454L9.2, CAND1, FOXJ3, RP11-206L10.17, UGGT2, REPS2, NDUFB4P1, RP11-613F22.6, RP11-164H5.1, PDIK1L, CTD-2560C21.1,
ZBED6, SYDE2, RP11-73E6.2, TRUB1, STAG1, PICALM, RSF1, RP4-593M8.1, SNTB2, RPL41P1, PTBP2, SLC19A2, LRP6, SCYL2, NUP205, CTD-2566J3.2, EIF4A1, ZNF180, TTC27, IPO11, DNA2, PRMT3, SLC25A39P1, RRAGB, RP11-471M2.4,
AHCTF1, S100G, TRPM7, ZXDA, TBC1D12, RALGAPB, SCAF8, TAF4B, RAD51AP1P1, RNF217, HMGB3P14, OSMR, PARN, FBXO3, WWP1, MAP3K7, UBR3, CDC42BPA, RP11-445J14.1, TBL1XR1, NAP1L1, RAD51AP1, PMS2P3, RP11-315D13.1, ERCC6L2
